eukaryotic translation initiation factor 3 complex, eIF3m
Candida parapsilosis CDC317, Gene Ontology annotations

An eukaryotic translation initiation factor 3 complex that contains the PCI-domain protein eIF3m.

Identifier: GO:0071541
Synonyms: eIF3m-containing eukaryotic translation initiation factor 3 complex
Parent terms: is a eukaryotic translation initiation factor 3 complex
Aspect: cellular component
Evidence codes: IEA electronic annotation

Genes annotated directly: part of, IEA (6):
- TIF34 (translation initiation factor eIF3 subunit i)
- RPG1A (translation initiation factor eIF3 subunit a)
- CPAR2_101280 (uncharacterized protein)
- TIF35 (translation initiation factor eIF3 subunit g)
- NIP1 (translation initiation factor eIF3 subunit c)
- PRT1 (translation initiation factor eIF3 subunit b)
